Organism: Homo sapiens
Source: Harmonizome dataset Reactome Pathways 2014
Set type: pathway

Genes (49):
- AAAS (aladin WD repeat nucleoporin)
- CLNS1A (chloride nucleotide-sensitive channel 1A)
- DDX20 (DEAD-box helicase 20)
- GEMIN2 (gem nuclear organelle associated protein 2)
- GEMIN4 (gem nuclear organelle associated protein 4)
- GEMIN5 (gem nuclear organelle associated protein 5)
- GEMIN6 (gem nuclear organelle associated protein 6)
- GEMIN7 (gem nuclear organelle associated protein 7)
- NCBP1 (nuclear cap binding protein subunit 1)
- NCBP2 (nuclear cap binding protein subunit 2)
- NUP107 (nucleoporin 107)
- NUP133 (nucleoporin 133)
- NUP153 (nucleoporin 153)
- NUP155 (nucleoporin 155)
- NUP160 (nucleoporin 160)
- NUP188 (nucleoporin 188)
- NUP205 (nucleoporin 205)
- NUP210 (nucleoporin 210)
- NUP214 (nucleoporin 214)
- NUP35 (nucleoporin 35)
- NUP37 (nucleoporin 37)
- NUP42 (nucleoporin 42)
- NUP43 (nucleoporin 43)
- NUP50 (nucleoporin 50)
- NUP54 (nucleoporin 54)
- NUP58 (nucleoporin 58)
- NUP62 (nucleoporin 62)
- NUP85 (nucleoporin 85)
- NUP88 (nucleoporin 88)
- NUP93 (nucleoporin 93)
- NUP98 (nucleoporin 98 and 96 precursor)
- PHAX (phosphorylated adaptor for RNA export)
- POM121 (POM121 transmembrane nucleoporin)
- PRMT5 (protein arginine methyltransferase 5)
- RAE1 (ribonucleic acid export 1)
- RANBP2 (RAN binding protein 2)
- SEH1L (SEH1 like nucleoporin)
- SMN1 (survival of motor neuron 1, telomeric)
- SNRPB (small nuclear ribonucleoprotein polypeptides B and B1)
- SNRPD1 (small nuclear ribonucleoprotein D1 polypeptide)
- SNRPD2 (small nuclear ribonucleoprotein D2 polypeptide)
- SNRPD3 (small nuclear ribonucleoprotein D3 polypeptide)
- SNRPE (small nuclear ribonucleoprotein polypeptide E)
- SNRPF (small nuclear ribonucleoprotein polypeptide F)
- SNRPG (small nuclear ribonucleoprotein polypeptide G)
- SNUPN (snurportin 1)
- TGS1 (trimethylguanosine synthase 1)
- TPR (translocated promoter region, nuclear basket protein)
- WDR77 (WD repeat domain 77)

Gene list: snRNP Assembly
Link: http://www.reactome.org/PathwayBrowser/#/R-HSA-191859
